Cell type: Effector memory T cell, Peripheral blood
Species: Mus musculus
Database: CellMarker 2.0
Cell Ontology: CL:0000813
Papers: Tem are most often classified as CD62LloCCR7lo and Tcm as CD62LhiCCR7hi (1, 3, 31). Proceedings of the National Academy of Sciences of the United States of America 2020 (PMID 32978300)
Tissue: Peripheral blood
Condition: normal

Marker genes (1):
- Il7r (interleukin 7 receptor): reported as CD127; experiment (PMID 32978300)
